Organism: Homo sapiens
Source: Enrichr library Rummagene signatures
Set type: gene sets mined from supplementary tables of open-access papers
Resource: https://rummagene.com/

Labelled down (181):
ABCC5, ABLIM3, ADM, AFF4, AK2, AK4, AK4P3, AKR1C1, AKR1C2, AKR1C3, AKR1C4, AMT, ANGPT2, ANKRD1, ANXA3, ARHGAP44, ARPP21, ASTN2, ATP5IF1, ATPAF1, BEST3, BLCAP, BMPR1B, CABIN1, CALML4,
CARNS1, CCL2, CD300LG, CHRNA1, CHRND, CHRNG, CHST5, CHST6, CIZ1, CKAP2, CMSS1, COL4A3, CREBBP, CXCL10, DENND2C, DGCR6, DGCR6L, DGCR8, DHRS7, DLK1, DNAH9, EFCAB3, ELP5, EMP2, ENC1,
EPB41L1, EXOG, EXPH5, EYA4, F11R, FABP5, FABP5P3, FAM219A, FAM53B, FAM78A, FGGY, GBP1, GBP2, GBP3, GDAP1, GDF9, GDNF, GPC1, GPR137C, HDAC4, HIGD1B, HOXC10, HYAL4, IDO1, IGF2,
IGFN1, IL18BP, KAT6B, KCNB1, KCNQ5, KHSRP, KIAA1217, KIF9, KLF13, KLHL18, KMT2E, LGALS3, LHX4, LIMK2, LINGO4, LRP4, LRRC37A, LRRC37A2, LRRC37A3, LRRC37B, LUC7L3, MAP3K13, MAP3K5, MAP3K7CL, MAPRE3,
MED12, MORN4, MPHOSPH6, MPZL2, MYBPH, MYH14, MYO18A, NAIP, NCAM1, NDUFV2, NEDD9, NOS1, NOTCH4, NQO1, NSF, NT5C3A, NTRK3, OAS2, OBSCN, OCIAD2, OSBPL7, P3H1, PABPC4, PCLO, PCNT,
PCSK7, PLCE1, PNISR, PNN, PPM1H, PRR14L, RAB3IP, RALGAPA2, RAPGEF5, RIF1, RNF125, RNF214, RNPC3, ROBO4, RYR1, RYR3, SAA1, SAA2, SAA4, SCN3B, SERPINE1, SLC25A51, SLC25A52, SMAD9, SMG1,
SPATA31D3, SRRM2, SRSF1, STMP1, SZT2, TACC2, TAOK1, TEP1, TMEM154, TNC, TNFSF10, TNNT2, TP53BP1, TRIM66, TSTD1, TTN, TYW5, UBN2, USF1, USP54, WNK2, YPEL2, ZNF358, ZNF429, ZNF692,
ZNF880, ZNG1A, ZNG1B, ZNG1C, ZNG1E, ZNG1F

Gene list: PMC7000448-mmc3.xlsx-down Best-Gene
Study: PMC7000448
